# resolution of meiotic recombination intermediates

Organism: Homo sapiens
Source: Harmonizome dataset GO Biological Process Annotations 2015
Set type: biological process

The cleavage and rejoining of intermediates, such as Holliday junctions, formed during meiotic recombination to produce two intact molecules in which genetic material has been exchanged. (Gene Ontology, GO_0000712)

Genes (9):
ERCC4, FANCM, HFM1, MEIOB, MLH1, STRA13, TEX11, TOP2A, TOP2B

Link: http://amigo.geneontology.org/amigo/term/GO:0000712
